Organism: Homo sapiens
Source: Harmonizome dataset MW Enzyme Metabolite Associations
Set type: metabolite
Association: protein-metabolite associations from low-throughput or high-throughput metabolomics studies
Measurement: association by data aggregation

Genes (7):
ALDH1L1, ATIC, GART, MTFMT, MTHFD1, MTHFD1L, MTHFD2

Gene list: N10-Formyl-THF
Link: https://www.kegg.jp/entry/C00234
